laminin-521 trimer
Macaca mulatta, Gene Ontology annotations

A laminin complex composed of alpha5, beta2 and gamma1 polypeptide chains.

Identifier: GO:0043260
Synonyms: laminin-11 complex; laminin-521 complex
Parent terms: is a laminin trimer
Aspect: cellular component
Evidence codes: IEA electronic annotation

Genes annotated directly (1):
- LAMC1 (laminin subunit gamma 1): part of, IEA
